cellular glucose homeostasis
Homo sapiens, Harmonizome dataset GO Biological Process Annotations 2015

A cellular homeostatic process involved in the maintenance of an internal steady state of glucose within a cell or between a cell and its external environment. (Gene Ontology, GO_0001678)

Link: http://amigo.geneontology.org/amigo/term/GO:0001678
Set type: biological process

Genes (51):
UCP2 NEUROD1 VCAM1 ERN1 HK3 PRKACA CYP7A1 PDK3 CMA1 HK1 SOX4 SIRT1 SERPINF1 LGALS1 GPER1 PPP3CA GAS6 HK2 SRF CPB2 PCK2 CARTPT GCKR GCK PIK3R1
NOX4 XBP1 STAR GJB6 TJP1 AACS RACK1 IRS2 GATA4 NPTX1 PPARGC1A KCNJ11 PAX2 GRIK5 APOC3 SLC29A1 SIN3A CYBA FOXO1 TH PAX6 FOXA3 ZNF236 PIK3R2 HKDC1
ICAM1
